Erethizon dorsatum: curated Gene Ontology annotations
Source: UniProt-GOA
Evidence codes: ISS sequence or structural similarity

extracellular exosome (cellular component, GO:0070062)
- APOE (Apolipoprotein E): located in, ISS

extracellular region (cellular component, GO:0005576)
- APOE: located in, ISS

extracellular vesicle (cellular component, GO:1903561)
- APOE: located in, ISS

multivesicular body, internal vesicle (cellular component, GO:0097487)
- APOE: located in, ISS

melanosome organization (biological process, GO:0032438)
- APOE: involved in, ISS
